microRNA set: CCNT2
Species: Homo sapiens
Database: miEAA, NPInter mature

microRNAs (188):
hsa-miR-556-3p hsa-miR-148a-3p hsa-miR-548c-3p hsa-miR-554 hsa-miR-544a hsa-miR-142-3p hsa-miR-335-3p hsa-miR-577 hsa-miR-3185 hsa-miR-630 hsa-miR-16-1-3p hsa-miR-3065-3p hsa-miR-188-3p hsa-miR-603 hsa-miR-424-3p hsa-miR-26b-3p hsa-miR-1261 hsa-miR-3145-3p hsa-miR-485-3p hsa-miR-411-3p hsa-miR-9-3p hsa-miR-23a-3p hsa-miR-943 hsa-miR-519e-3p hsa-miR-651-5p
hsa-miR-1323 hsa-miR-100-3p hsa-miR-1278 hsa-miR-200a-3p hsa-miR-200b-3p hsa-miR-592 hsa-miR-30e-3p hsa-miR-520d-3p hsa-miR-378a-3p hsa-miR-381-3p hsa-miR-593-3p hsa-miR-27a-3p hsa-miR-339-3p hsa-miR-4676-3p hsa-miR-2115-3p hsa-miR-224-3p hsa-miR-1224-3p hsa-miR-578 hsa-miR-892c-3p hsa-miR-548u hsa-miR-205-3p hsa-miR-15a-3p hsa-miR-26a-2-3p hsa-miR-4324 hsa-miR-297
hsa-miR-494-3p hsa-miR-23c hsa-miR-204-3p hsa-miR-204-5p hsa-miR-27b-3p hsa-miR-4325 hsa-miR-452-3p hsa-miR-3123 hsa-miR-128-3p hsa-miR-194-5p hsa-miR-496 hsa-miR-1299 hsa-miR-383-5p hsa-miR-548l hsa-miR-144-3p hsa-miR-4267 hsa-miR-138-2-3p hsa-miR-421 hsa-miR-26a-1-3p hsa-miR-548t-5p hsa-miR-516b-3p hsa-miR-373-3p hsa-miR-409-3p hsa-miR-211-5p hsa-miR-495-3p
hsa-miR-1200 hsa-miR-195-3p hsa-miR-4326 hsa-miR-3182 hsa-miR-30a-3p hsa-miR-214-3p hsa-miR-5590-3p hsa-miR-130a-3p hsa-miR-4287 hsa-miR-126-3p hsa-miR-934 hsa-miR-3190-5p hsa-miR-1245a hsa-miR-1287-5p hsa-miR-492 hsa-miR-19a-3p hsa-miR-30d-3p hsa-miR-101-3p hsa-miR-30b-3p hsa-miR-338-3p hsa-miR-186-3p hsa-miR-643 hsa-miR-3201 hsa-miR-518a-3p hsa-miR-646
hsa-miR-6866-3p hsa-miR-589-3p hsa-miR-493-3p hsa-miR-527 hsa-miR-487a-3p hsa-miR-2276-3p hsa-miR-1283 hsa-miR-877-3p hsa-miR-376b-3p hsa-miR-10b-3p hsa-miR-576-3p hsa-miR-34c-3p hsa-miR-216a-3p hsa-miR-15b-3p hsa-miR-3160-3p hsa-miR-1909-3p hsa-miR-3143 hsa-miR-518c-3p hsa-miR-216b-5p hsa-miR-4252 hsa-miR-299-3p hsa-miR-629-3p hsa-miR-1279 hsa-miR-584-5p hsa-miR-616-3p
hsa-miR-3149 hsa-miR-107 hsa-miR-544b hsa-miR-29c-3p hsa-miR-1243 hsa-miR-633 hsa-miR-141-3p hsa-miR-29b-2-5p hsa-miR-300 hsa-miR-6835-3p hsa-miR-377-3p hsa-miR-620 hsa-miR-129-2-3p hsa-miR-606 hsa-miR-4291 hsa-miR-515-3p hsa-miR-625-3p hsa-miR-548n hsa-miR-23b-3p hsa-miR-573 hsa-miR-376a-3p hsa-miR-512-3p hsa-miR-30c-2-3p hsa-miR-155-3p hsa-miR-146a-3p
hsa-miR-103a-2-5p hsa-miR-466 hsa-miR-498-5p hsa-miR-5688 hsa-miR-518e-3p hsa-miR-154-3p hsa-miR-3119 hsa-miR-623 hsa-miR-7-2-3p hsa-miR-590-3p hsa-miR-500a-3p hsa-miR-548m hsa-miR-876-3p hsa-miR-761 hsa-miR-3127-5p hsa-miR-6838-5p hsa-miR-561-3p hsa-miR-129-1-3p hsa-miR-379-3p hsa-miR-675-3p hsa-miR-889-3p hsa-miR-140-3p hsa-miR-3163 hsa-miR-524-3p hsa-miR-513a-3p
hsa-miR-19b-1-5p hsa-miR-30c-1-3p hsa-miR-1238-3p hsa-miR-618 hsa-miR-1284 hsa-miR-223-3p hsa-miR-29a-3p hsa-miR-888-3p hsa-miR-1270 hsa-miR-181a-3p hsa-miR-7-1-3p hsa-miR-2054 hsa-miR-497-3p
